Organism: Drosophila melanogaster
Source: TFLink, small- and large-scale evidence

Targets (2):
- Fer1HCH (Ferritin 1 heavy chain homologue)
- MtnD (Metallothionein D)

Transcription factor: MTF-1 (Metal response element-binding Transcription Factor-1)
